Gene set: PMC9558712-Data Sheet 2.xlsx-POU3F4 P C327X Vs CTRL-Unnamed 0 POU3F4
Species: Homo sapiens
Database: Enrichr library Rummagene transcription factors
Study: PMC9558712
Set type: gene sets mined from supplementary tables of open-access papers
Resource: https://rummagene.com/

Genes (87):
- ADAMTS18 (ADAM metallopeptidase with thrombospondin type 1 motif 18)
- ALLC (allantoicase)
- ANO1 (anoctamin 1)
- ANPEP (alanyl aminopeptidase, membrane)
- ARL9 (ARF like GTPase 9)
- B3GNT7 (UDP-GlcNAc:betaGal beta-1,3-N-acetylglucosaminyltransferase 7)
- BEST1 (bestrophin 1)
- BTN1A1 (butyrophilin subfamily 1 member A1)
- CASS4 (Cas scaffold protein family member 4)
- CD14 (CD14 molecule)
- CD38 (CD38 molecule)
- CHRNE (cholinergic receptor nicotinic epsilon subunit)
- COPZ2 (coat protein complex I subunit zeta 2)
- CPA2 (carboxypeptidase A2)
- CPA4 (carboxypeptidase A4)
- CYP2C18 (cytochrome P450 family 2 subfamily C member 18)
- CYP2C19 (cytochrome P450 family 2 subfamily C member 19)
- CYP2C9 (cytochrome P450 family 2 subfamily C member 9)
- DCLK3 (doublecortin like kinase 3)
- DHRS2 (dehydrogenase/reductase 2)
- DNAH17 (dynein axonemal heavy chain 17)
- DNAI1 (dynein axonemal intermediate chain 1)
- EFCAB5 (EF-hand calcium binding domain 5)
- ETV5 (ETS variant transcription factor 5)
- FBXW10 (F-box and WD repeat domain containing 10)
- FBXW10B (F-box and WD repeat domain containing 10B)
- FCAMR (Fc alpha and mu receptor)
- GCM1 (GCM transcription factor 1)
- GDF15 (growth differentiation factor 15)
- GSG1L (GSG1 like)
- HP (haptoglobin)
- HPR (haptoglobin-related protein)
- HTR1D (5-hydroxytryptamine receptor 1D)
- ICAM1 (intercellular adhesion molecule 1)
- IL17RE (interleukin 17 receptor E)
- IRF4 (interferon regulatory factor 4)
- ITIH3 (inter-alpha-trypsin inhibitor heavy chain 3)
- KCTD14 (potassium channel tetramerization domain containing 14)
- KLF8 (KLF transcription factor 8)
- KRTDAP (keratinocyte differentiation associated protein)
- LRRC66 (leucine rich repeat containing 66)
- LRRC7 (leucine rich repeat containing 7)
- LTA (lymphotoxin alpha)
- LY6G5C (lymphocyte antigen 6 family member G5C)
- MGAM (maltase-glucoamylase)
- MGAM2 (maltase-glucoamylase 2 (putative))
- MOBP (myelin associated oligodendrocyte basic protein)
- MYCBPAP (MYCBP associated protein)
- MYOCD (myocardin)
- NFATC2 (nuclear factor of activated T cells 2)
- NPC1L1 (NPC1 like intracellular cholesterol transporter 1)
- NPR2 (natriuretic peptide receptor 2)
- NPR3 (natriuretic peptide receptor 3)
- NWD1 (NACHT and WD repeat domain containing 1)
- PDE6G (phosphodiesterase 6G)
- PDZK1 (PDZ domain containing 1)
- PDZK1P1 (PDZ domain containing 1 pseudogene 1)
- PHKG1 (phosphorylase kinase catalytic subunit gamma 1)
- POU3F4 (POU class 3 homeobox 4)
- PPEF2 (protein phosphatase with EF-hand domain 2)
- PRR18 (proline rich 18)
- PTGER3 (prostaglandin E receptor 3)
- PTGS1 (prostaglandin-endoperoxide synthase 1)
- SACK1C (scaffolding CK1 anchoring protein C)
- SFRP4 (secreted frizzled related protein 4)
- SLC16A12 (solute carrier family 16 member 12)
- SLC17A8 (solute carrier family 17 member 8)
- SLC4A1 (solute carrier family 4 member 1 (Diego blood group))
- SPDYA (speedy/RINGO cell cycle regulator family member A)
- STYK1 (STY kinase 1)
- SV2A (synaptic vesicle glycoprotein 2A)
- TAS2R19 (taste 2 receptor member 19)
- TAS2R20 (taste 2 receptor member 20)
- TAS2R30 (taste 2 receptor member 30)
- TAS2R31 (taste 2 receptor member 31)
- TAS2R33 (taste 2 receptor member 33)
- TAS2R36 (taste 2 receptor member 36)
- TAS2R43 (taste 2 receptor member 43)
- TAS2R45 (taste 2 receptor member 45)
- TAS2R46 (taste 2 receptor member 46)
- TAS2R50 (taste 2 receptor member 50)
- TF (transferrin)
- TINCR (TINCR ubiquitin domain containing)
- TMEM236 (transmembrane protein 236)
- TNFRSF9 (TNF receptor superfamily member 9)
- UBA7 (ubiquitin like modifier activating enzyme 7)
- VXN (vexin)
